GO term: negative regulation of AIM2 inflammasome complex assembly
Species: Canis lupus familiaris
Database: Gene Ontology annotations
Description: Any process that stops, prevents or reduces the frequency, rate or extent of AIM2 inflammasome complex assembly.
Identifier: GO:0140972
Parent terms: is a negative regulation of protein-containing complex assembly; is a regulation of AIM2 inflammasome complex assembly; part of negative regulation of inflammasome-mediated signaling pathway
Regulates: negatively regulates AIM2 inflammasome complex assembly
Aspect: biological process
Evidence codes: IEA electronic annotation

Genes annotated directly (1):
- TRIM11 (tripartite motif containing 11): involved in, IEA
